SNORA78 (Homo sapiens): relations recorded in curated interaction databases

SNORA78 interacts with SIRT7 (BioGRID) [PMID 26867678].